pontine raphe nucleus
Mus musculus, Alliance of Genome Resources curated wild-type expression

Identifier: EMAPA:36972
Parent terms: is a pontine nucleus
Aspect: anatomical structure

Genes expressed here (2):
- Prss12 (serine protease 12 neurotrypsin (motopsin)): (TS28, RNA in situ) PMID:10095086
- Rln3 (relaxin 3): (TS28, RNA in situ) PMID:33055197
